Organism: Homo sapiens
Source: Harmonizome dataset HMDB Metabolites of Enzymes
Set type: metabolite
Association: protein-metabolite associations by manual literature curation
Measurement: association by literature curation

Genes (34):
APOA1, APOA4, APOA5, APOB, APOC3, APOE, CD36, CEL, CES1, CETP, CPT1A, CPT1B, CPT2, DGAT1, DGAT2, LIPA, LIPC, LIPE, LIPF, LIPG, LPL, MGLL, MOGAT1, MOGAT2, MOGAT3,
MTTP, P4HB, PLB1, PNLIP, PNLIPRP1, PNLIPRP2, PNPLA3, PNPLA4, SLC27A1

Gene set: TG(24:0/18:1(11Z)/20:4(8Z,11Z,14Z,17Z))
Link: http://www.hmdb.ca/metabolites/HMDB47240
